gcl-1
Caenorhabditis elegans, WormEnrichr library PPI Hubs BioGRID 2018

Set type: interaction partners of the named gene

Genes (10):
pyk-1, ubql-1, gfat-1, his-4, unc-62, csn-4, rad-54.L2, F41C6.6, F22H10.3, gcl-1
